K562 HAEMATOPOIETIC AND LYMPHOID TISSUE
Homo sapiens, Enrichr library Cancer Cell Line Encyclopedia

Set type: genes highly expressed in a cancer cell line relative to other lines
Resource: https://portals.broadinstitute.org/ccle/home

Genes (337):
ABCA8, ABO, ACRBP, ACSBG1, ACSM3, ADAM5, ADAMTS14, ADAMTSL4, ADCY10, ADGRV1, AGAP11, AKAP19, ALAS2, ALDH1A2, AMHR2, ANKRD24, APOC1, APOE, ARG2, ARL15, ARRDC1-AS1, ARV1, ASAP3, ASH2L, ASIC4,
ASPG, ATP8B5P, AURKC, BRWD1-AS1, BTNL9, C10orf71, C12orf76, C22orf39, C2CD2L, C4orf33, C6orf89, CACNA1I, CARD9, CASS4, CCDC116, CCDC71L, CD69, CD80, CDC14A, CDC45, CES5A, CFAP161, CFAP210, CHIT1, CIMAP1D,
CISH, CIZ1, CLIC2, COL18A1-AS1, COLGALT2, CPAMD8, CPED1, CPLANE2, CPZ, CR1L, CRKL, CRYBA4, CSNK2A2, CSNK2B, CTCFL, CXCL11, DCAF4L2, DCHS2, DEPDC4, DEUP1, DHH, DIRAS3, DLGAP1-AS2, DLK1, DRD5,
DSCR10, DSCR4, DSCR8, DTWD2, DUSP13B, DUSP21, EEF1E1, EMID1, ESRRB, EXOC3L2, FAM178B, FAM81B, FAM9B, FBXL13, FBXL9P, FBXO42, FBXW4P1, FCGR3B, FGF17, FHL3, FLJ23865, FOXD2-AS1, FOXH1, GABRG3, GAS2L2,
GATA1, GFI1B, GIPC3, GIPR, GNB1L, GPR68, GRAP2, GRID1, GTPBP2, GYPA, GYPB, GYPE, H1-6, H1-7, H2AC8, H2BC17, H2BC7, H3C2, H4C8, HAPLN2, HBBP1, HBE1, HBG2, HBQ1, HDAC6,
HEMGN, HIC2, HJV, HOXB9, HRC, HTR1F, ICAM4, ICAM5, IGF1, IKZF4, IL18RAP, IL23A, IL23R, IQSEC2, IQUB, ITPKA, KCNC3, KCNH2, KEL, KIF25-AS1, KIF5A, KLC4, KLF1, KLHDC7B, KMT5A,
KSR1, LGALS13, LINC00173, LINC00174, LINC00470, LINC00520, LINC00593, LINC01512, LINC01555, LINC01618, LOC100128737, LOC100129196, LOC100133991, LOC100286925, LOC100498859, LOC100505875, LOC100506025, LOC100506082, LOC100506104, LOC100506374, LOC100507025, LOC100507064, LOC100507291, LOC100507525, LOC100652996,
LOC100653021, LOC151174, LOC200261, LOC219731, LOC285441, LOC285547, LOC339807, LOC388588, LOC400643, LOC400655, LOC441601, LOC643201, LOC644794, LOC647107, LOC731424, LOC731779, LOC91948, LVRN, LYL1, LYPD4, LYRM9, LZTR1, MAGEB1, MAGEB2, MAPK1,
MAPRE3, MEIOB, MIIP, MRAP2, MS4A3, MS4A4A, MTHFR, MVD, MYL4, MYLK3, MYO18B, NAA11, NBAS, NCAM2, NEU2, NFE2, NFKBIL1, NHLH1, NKIRAS2, NOS3, NOSTRIN, NPHS1, NRDC, NTSR2, NUP214,
NUTM1, OGFOD2, OR2B6, OR51B2, OR51B4, OR51B5, OR6B1, PAGE1, PCSK4, PDE4DIP, PIM1, PKLR, PLCD1, PLCL1, PNMA3, PPDPFL, PPIL2, PPM1F, PRKAB1, PRKCB, PRORSD1P, PROSER3, PTGER1, R3HDM4, RASGRP4,
RBP5, REDIC1, RENBP, RFESD, RHAG, RHCE, RHD, SACK1A, SAGE1, SAMSN1, SCAND3, SCARNA2, SCG3, SERPINC1, SESN2, SH3BGR, SH3GL3, SIGLEC1, SLC17A7, SLC25A1, SLC25A21, SLC25A42, SLC30A10, SLC39A3, SLC6A9,
SLCO1C1, SNAP29, SOSTDC1, SPAG6, SPMIP3, SPO11, SPTA1, SSX1, SSX3, SSX5, STAR, STAT5A, STK40, SUGT1P1, SYCP2L, SYT5, TAL1, TAS2R40, TBC1D22B, TBPL1, TBX1, TBXA2R, TCAM1P, TDH, TDRG1,
TENM1, TEX13A, TFR2, THAP7, TLR8-AS1, TM6SF1, TMEM120B, TMEM74B, TMUB1, TNNI3, TOP3B, TSEN15, TSKS, TSPYL6, TTLL9, TTTY11, TUBAL3, TULP2, UBAC1, UBE2L3, UBXN10, ULBP1, UROD, USP20, VHL,
VMA22, WSCD2, XK, YDJC, ZDHHC19, ZKSCAN3, ZNF204P, ZNF280A, ZNF280B, ZNF311, ZNF391, ZNF442
